Organism: Homo sapiens
Source: Harmonizome dataset GO Molecular Function Annotations 2023
Set type: molecular function
Association: gene-molecular function associations from curated gene annotations
Measurement: association by literature curation

Genes (7):
- NUDT1 (nudix hydrolase 1)
- NUDT5 (nudix hydrolase 5)
- NUDT7 (nudix hydrolase 7)
- NUDT16 (nudix hydrolase 16)
- NUDT4 (nudix hydrolase 4)
- NUDT16L1 (nudix hydrolase 16 like 1)
- DCP2 (decapping mRNA 2)

Gene set: mRNA 5'-phosphatase activity
Link: http://amigo.geneontology.org/amigo/term/GO:0140818
